GO term: neuron fate determination
Species: Mus musculus
Database: Gene Ontology annotations
Description: The process in which a cell becomes capable of differentiating autonomously into a neuron regardless of its environment; upon determination, the cell fate cannot be reversed.
Identifier: GO:0048664
Parent terms: is a cell fate determination; part of neuron fate commitment
Child terms with annotated genes: auditory receptor cell fate determination (1); ventral spinal cord interneuron fate determination (1)
Aspect: biological process
Evidence codes: IDA direct assay; IGI genetic interaction; IMP mutant phenotype

Genes annotated directly (7):
- Otx2 (orthodenticle homeobox 2): acts upstream of or within, IMP (occurs in midbrain) PMID:19592574; IMP (results in determination of CNS neuron (sensu Vertebrata)) PMID:19592574
- Lbx1 (ladybird homeobox 1): acts upstream of or within, IGI with Tlx3 (occurs in spinal cord lateral wall; results in determination of GABAergic neuron) PMID:16234809; IGI with Tlx3 (occurs in spinal cord lateral wall; results in determination of glutamatergic neuron) PMID:16234809; IGI with Tlx3 (occurs in spinal cord roof plate; results in determination of GABAergic neuron) PMID:16234809; IGI with Tlx3 (occurs in spinal cord roof plate; results in determination of glutamatergic neuron) PMID:16234809; 2 more
- Prrx1 (paired related homeobox 1): acts upstream of or within, IDA PMID:23447615
- Foxg1 (forkhead box G1): acts upstream of or within, IDA (results in determination of pyramidal neuron) PMID:22726835
- Wnt1 (WNT family member 1): acts upstream of or within, IMP (results in determination of dopaminergic neuron) PMID:16339193
- Cdc42 (cell division cycle 42): acts upstream of or within, IMP (results in determination of neuron) PMID:16892058
- Fezf2 (Fez family zinc finger 2): acts upstream of or within, IDA (results in determination of motor neuron; results in determination of glutamatergic neuron) PMID:24997765

Further genes annotated to more specific terms (2):
- Atoh1 (atonal bHLH transcription factor 1)
- Nkx2-2 (NK2 homeobox 2)
